Organism: Danio rerio
Source: Alliance of Genome Resources disease annotations
Evidence codes: IEA electronic annotation

Associated genes (1):
- recql4 (RecQ helicase-like 4): implicated via orthology, IEA based on RECQL4 (Hsa)

Disease: rapadilino syndrome
A syndrome that is characterized by radial ray defect, patellae hypoplasia, cleft palate, diarrhea, dislocated joints, limb malformations, long nose and normal intelligence, has material basis in homozygous or compound heterozygous mutation in the DNA helicase gene RECQL4 on chromosome 8q24.
Identifier: DOID:0050774
Synonyms: radial and patellar aplasia; radial and patellar hypoplasia
Parent terms: is a autosomal recessive disease; is a atrial heart septal defect; is a Rothmund-Thomson syndrome; is a Congenital Limb Deformities; is a Dwarfism
